Organism: Homo sapiens
Source: Probes & Drugs

Targets (4):
- CHRM1 (cholinergic receptor muscarinic 1): biochemical pActivity 8.52
- CHRM2 (cholinergic receptor muscarinic 2): biochemical pActivity 7.97
- CHRM3 (cholinergic receptor muscarinic 3): biochemical pActivity 7.78
- CHRM4 (cholinergic receptor muscarinic 4): biochemical pActivity 8.37

Compound: BOTIACRINE
